venom duct
Homo sapiens, Harmonizome dataset TISSUES Text-mining Tissue Protein Expression Evidence Scores

One of the paired, internal tubes leading from the venom glands to the paired openings near the tip of the aculeus. (BRENDA Tissue and Enzyme Source Ontology, BTO_0001855)

Set type: tissue
Association: protein-tissue associations from automated text-mining of biomedical literature
Measurement: association by text-mining

Genes (18):
- GGCX (gamma-glutamyl carboxylase)
- P4HB (prolyl 4-hydroxylase subunit beta)
- PTMS (parathymosin)
- GM2A (ganglioside GM2 activator)
- CHRNA4 (cholinergic receptor nicotinic alpha 4 subunit)
- PBK (PDZ binding kinase)
- CACNA1B (calcium voltage-gated channel subunit alpha1 B)
- GRIN2D (glutamate ionotropic receptor NMDA type subunit 2D)
- PYCR1 (pyrroline-5-carboxylate reductase 1)
- TRPC4 (transient receptor potential cation channel subfamily C member 4)
- SCN4A (sodium voltage-gated channel alpha subunit 4)
- TRPC7 (transient receptor potential cation channel subfamily C member 7)
- SLC6A2 (solute carrier family 6 member 2)
- F9 (coagulation factor IX)
- HTR3A (5-hydroxytryptamine receptor 3A)
- PROS1 (protein S)
- GRIN2B (glutamate ionotropic receptor NMDA type subunit 2B)
- TXN (thioredoxin)
